# positive regulation of histone deacetylation (GO:0031065)

Organism: Rattus norvegicus
Source: miEAA, GO Annotations indirect mature

microRNAs (14):
rno-miR-103-3p, rno-miR-107-3p, rno-miR-127-3p, rno-miR-138-5p, rno-miR-140-5p, rno-miR-181a-5p, rno-miR-19b-3p, rno-miR-200a-3p, rno-miR-30a-5p, rno-miR-30b-5p, rno-miR-30c-5p, rno-miR-34a-5p, rno-miR-93-5p, rno-miR-9a-5p
